# PMC8247203-12894 2021 856 MOESM1 ESM.docx-1-Up-regulated Genes Good Prognosis HR 1 Quadratic Down Genes 4

Organism: Homo sapiens
Source: Enrichr library Rummagene signatures
Set type: gene sets mined from supplementary tables of open-access papers
Resource: https://rummagene.com/

Labelled up (11):
EGR1 FOSL2 KLF6 MCL1 TIPARP SIK1 TRIB1 SERPINE1 ADAMTS4 NR4A1 ERRFI1

Study: PMC8247203
